# NLS-dependent protein nuclear import complex

Organism: Rattus norvegicus
Source: Gene Ontology annotations
Aspect: cellular component
Evidence codes: IBA biological aspect of ancestor; IEA electronic annotation; ISO sequence orthology; ISS sequence or structural similarity; NAS non-traceable author statement

A dimer consisting of an alpha and a beta-subunit that imports proteins with an NLS into the nucleus through a nuclear pore.

Genes annotated directly (9):
- Kpna2l1 (karyopherin subunit alpha 2 like 1): part of, IBA; ISO
- Snupn (snurportin 1): part of, ISO
- Kpnb1 (karyopherin subunit beta 1): part of, ISO
- Kpna1 (karyopherin subunit alpha 1): part of, IBA; ISO
- Ipo13 (importin 13): part of, NAS PMID:10745026
- Kpna5 (karyopherin subunit alpha 5): part of, IBA
- Mybbp1a (MYB binding protein 1a): part of, ISS; ISO
- Kpna2 (karyopherin subunit alpha 2): part of, IBA; ISO
- ENSRNOG00000069417: part of, IBA

Genes annotated directly: part of, IBA; IEA; ISO (4):
Kpna3, Kpna4, Kpna6, Kpna7

Identifier: GO:0042564
Parent terms: is a nucleocytoplasmic transport complex
